Set: centrally
Species: Homo sapiens
Database: Harmonizome dataset GeneRIF Biological Term Annotations
Set type: biological term
Association: gene-biological term associations from literature-supported statements describing functions of genes
Measurement: association by literature curation

Genes (22):
HIF1A APOB NPC1L1 SST PCTP ADIPOQ RICTOR CYP11A1 MR1 HTL GLRA1 SLC39A4 TRIP13 NCF1 NOS1 KCNH2 CYP17A1 PMCH TACR1 P2RX7 HSD11B1 LPCAT3
